KMBC2
Homo sapiens, Harmonizome dataset CCLE Cell Line Gene CNV Profiles

cell line derived from urinary_tract (Cancer Cell Line Encyclopedia)

Set type: cell line
Association: gene-cell line associations by copy number variation of gene across cell lines
Measurement: copy number variation by microarray

High copy number (178):
DNMT3B, COMMD7, LOC149950, C20orf203, PDRG1, DUSP15, TTLL9, FOXS1, MYLK2, TPX2, KIF3B, POFUT1, TSPYL3, PLAGL2, ASXL1, NOL4L, HCK, CCM2L, XKR7, DEFB115, DEFB116, TM9SF4, DEFB119, DEFB122, DEFB118,
DEFB123, DEFB121, DEFB124, REM1, LINC00028, MCTS2, HM13-AS1, MIR548O2, MIR3193, ID1, COX4I2, HM13, BCL2L1, PHF20, MAPRE1, BPIFA2, BPIFB6, BPIFB2, BPIFB3, BPIFB4, HBA1, HBM, HBA2, HBQ1, SPATA31A3,
FAM74A3, BPIFA3, BPIFA1, BPIFA4P, BPIFB1, SUN5, OR4F4, SNTA1, CDK5RAP1, NECAB3, ACTL10, C20orf144, E2F1, CBFA2T2, ZNF341, MIR4755, EIF2S2, RALY, CHMP4B, HLA-DQB1, SPAG4, CPNE1, RBM12, PXMP4, FER1L4,
ERGIC3, NFS1, SACK1C, EIF6, MMP24, GSTM5, MAP1LC3A, MIR644A, DYNLRB1, HMGB3P1, TP53INP2, PROCR, EDEM2, GDF5, UQCC1, CEP250, ACSS2, MIR499B, MIR499A, MYH7B, GSS, NCOA6, C20orf173, PIGU, ASIP,
EYS, GGT7, TRPC4AP, ITCH, AHCY, ZNF658, HBZ, SPATA31A6, LOC100133091, RASA2, LOC283194, ISL2, DHRS4L2, TYRO3P, FOXN3, NRG4, FBXO22-AS1, FBXO22, AP1G2, JPH4, DHRS4-AS1, DHRS2, CIMAP1C, MIR4313, DNM1P35, SNORA79,
SEL1L, CPNE6, CARMIL3, NRL, PSME2, PSME1, FITM1, DCAF11, EMC9, PCK2, THTPA, ZFHX2, DHRS4L1, GTF2A1, GOLGA6A, MIR631, NEIL1, MAN2C1, COMMD4, CNTNAP3B, GOLGA6D, GOLGA6C, PRMT2IP, CEBPE, C14orf119,
UBL7-DT, RNF31, TSSK4, CHMP4A, IPO4, TM9SF1, MDP1, REC8, IRF9, TMEM266, CEP128, SPATA7, NEDD8, NEDD8-MDP1, TINF2, GMPR2, DHRS4, UBL7, MIR208B, TGM1, DIO2, KCNK10, LOC283731, LOC91450, SH2D7,
DIO2-AS1, LINC01148

Low copy number (280):
USP53, ESR1, RRM2, KIF9-AS1, PROSER1, NHLRC3, MIR4305, STOML3, LINC00366, UFM1, MIR5006, OR7E37P, NAA16, SIAH3, VWA8-AS1, CBY2, KBTBD7, FAM216B, KBTBD6, WBP4, MIR320D1, SNORA31, TPT1, KCTD4, AKAP11,
LACC1, GTF2F2, SLC25A30, MIR621, COG3, TSC22D1-AS1, LINC00330, MRPS31, NRAD1, NUFIP1, SMIM2-IT1, SERP2, TPT1-AS1, TSC22D1, DNAJC15, MIR3936HG, SLC22A4, MIR3936, HSPA4, SHROOM1, LEAP2, SOWAHA, GDF9, MIR1289-2, ZCCHC10,
UQCRQ, IRF1, IL5, IL4, CARINH, SEPTIN8, IL13, CCNI2, KIF3A, RAD50, SUGT1, HNRNPA1L2, VWA8, PCDH9, LINC00563, RUBCNL, CPB2-AS1, ZC3H13, CPB2, PTPN14, GPALPP1, MED4-AS1, MED4, NUDT15, SUCLA2,
C5orf15, LINC00547, POSTN, MIR4703, RNASEH2B-AS1, DLEU7-AS1, DHRS12, MIR5693, NEK3, NEK5, CCDC70, SERPINE3, MRPS31P5, UTP14C, FAM124A, ALG11, LINC00548, OTOF, LRCH1, LINC00332, COG6, SUPT20H, CSNK1A1L, MTRF1, SUGT1P3,
CCDC122, TNFSF11, ELF1, ERICH6B, ITM2B, PDLIM4, P4HA2, AFF4, IL3, CSF2, VPS36, CKAP2, FOXO1, THSD1, MIR759, CNMD, PCDH8, SH3RF3, CYP4F30P, DIAPH3-AS2, PCDH20, MIR3169, SLC22A5, FNIP1, DIAPH3-AS1,
LCP1, RNU6-66P, VDAC1, CFC1, TRIM13, INTS6, WDFY2, RNASEH2B, MIR3613, CTAGE10P, MIR16-1, SPRYD7, KCNRG, DUSP21, SLC25A15, LINC00571, MLNR, ACSL6, PLGLA, PCDH17, DLEU7, PCDH9-AS3, MZT1, OR7E156P, ESD,
ATP7B, ARL11, MIR15A, EBPL, RGCC, SETDB2, PHF11, CDADC1, OLFM4, PSG6, AXDND1, FDPSP2, GOLGA8B, LINC00348, KPNA3, DACH1, ATXN8OS, DLEU1, ST13P4, DLEU2, TPTE2P5, CYSLTR2, FNDC3A, DTX2, TDRD3,
LINC00971, LINC00550, PCDH9-AS2, HTR2A, TMEM272, LHFPL6, PLCG2, LINC00462, MIR1297, FSTL4, RB1-DT, SDHAP1, TRPC4, RNU6-64P, KDM6A, CAB39L, TUBA3E, MIR5007, RCBTB1, SNORA49, GALNT9, DDX51, NOC4L, EP400P1, LOC100130238,
OTOA, NPY4R, GOLGA8A, ZNF140, ZNF84, RAN, MIR662, LRCOL1, ENOX1, LINC00598, SPANXA2-OT1, GUCY1B2, EP400, PUS1, SFSWAP, MMP17, PRR20A, PRR20B, PRR20E, PRR20D, PRR20C, STX2, MSLN, P2RX2, FBRSL1,
DNAH17, FREM2, DGKH, LINC00558, LINC01257, ZNF10, ULK1, DIAPH3, ZNF26, KLHL1, ZNF605, ZNF268, FZD10, FZD10-AS1, SHISA9, PGAM5, RCBTB2, LOC100190940, PIWIL1, JAK1, TAFA5, EPSTI1, MIR1233-2, MIR1233-1, ANKLE2,
MIR5188, DHX37, UBC, RPUSD1, CHFR, GOLGA3, LPAR6, SLC15A4, CCDC102B, PXMP2, RNU6-71P, LINC00943, AACS, LINC00939, LOC100128554, CRIM1, LINC00944, LOC440117, NALF1, MIR99AHG, MIR3612, SCARB1, LINC00507, OR2T3, NCOR2,
SAMTOR, LINC02393, POLE, APOBEC3A, CTNNA3
